microRNA set: Cldn2
Species: Mus musculus
Database: miEAA, NPInter mature

microRNAs (5):
mmu-miR-1966-5p, mmu-miR-350-3p, mmu-miR-465a-3p, mmu-miR-465b-3p, mmu-miR-465c-3p
